# regulation of astrocyte differentiation (GO:0048710)

Organism: Rattus norvegicus
Source: miEAA, GO Annotations indirect mature

microRNAs (1):
- rno-miR-93-5p
